# utilization of nitrogen source: absent (urea)

Organism: Nakaseomyces glabratus CBS 138
Source: Candida Genome Database phenotype annotations

Genes whose perturbation gives this phenotype (1):
- DUR1,2: null, haploid, classical genetics PMID:33289831; reduction of function, haploid, classical genetics PMID:33289831

Parent terms: is a utilization of nitrogen source: absent
